# 500 most highly expressed genes in HTR8/SVneo (GSE85995)

Organism: Homo sapiens
Source: Enrichr library Enrichr Users Contributed Lists 2020
Set type: gene lists contributed by users
Resource: https://maayanlab.cloud/Enrichr

Genes (489):
PTMA, PRRC2A, PSAP, EEF1B2, RPS16, BSG, NCAPD2, RPL13, RPL27A, SNRNP200, TPR, TUBA1A, DDX39B, TPI1, EEF1A1P5, RPL32, CDK5RAP3, RPL3, RPS17, LAMC1, PABPC1, POLR2A, HNRNPK, TMBIM6, FTH1,
HSPA9, RPL36, CORO1C, FSTL1, RPL7, MDC1, PEA15, DDX5, MCM2, MYOF, MEST, HSPG2, HNRNPA2B1, PAPOLA, EIF4G1, HSPA8, RPL37AP8, HMGB1, PTGES3, UCHL1, GANAB, LDHA, MCM3, KMT2A, PTK2,
BCAR1, HSP90AB1, YWHAZ, ATXN2L, OLR1, RPL14, COL5A2, HSP90B2P, MCM4, RPL37, DAG1, NME2P1, C1QBP, NOLC1, UBAP2L, CSE1L, EIF4A2, TPM2, DEK, EHD2, RPS10, ACTN1, ILF3, TPX2, RPL15,
TRIM28, HNRNPC, KIF23, XRCC6, LMAN1, KPNB1, CNN3, NACC1, NCOR2, RPL7A, DHFR2, RPS8, CYB5R3, SF3B2, LDHB, RAD21, PCBP2, LDLR, CDC27, HNRNPD, FASN, CNN2, RPL6, ENO1, TAGLN2,
HNRNPUL1, SMC1A, RPS20, RPS4X, RPS28, ADAM9, AHCY, PRRC2C, ATP1A1, EIF3H, PFN1, RHOA, RPL10A, RPL24, RPL12, HSPA5, RPS15, CAPRIN1, TUBA1B, CALM3, VCL, SCD, USP22, EIF4A1, MYBL2,
LENG8, RPL30, PRKCSH, LGALS1, HNRNPM, NAP1L1, NPM1, PGD, AP2M1, RPA1, EIF4B, NASP, CTNNA1, RPL13A, ATN1, RPL21, TOP2A, MDK, CHD4, HSP90AA4P, ZFP36L1, SMARCC1, ACLY, DCTN1, EIF4H,
YLPM1, RPL26, DNAJA1, FLNA, PA2G4, SET, NACA, HNRNPR, CS, HNRNPCL4, EIF5AL1, ILF2, VIM, FXR1, CANX, PHLDB1, SAE1, MARCKS, ANXA2, ODC1, RPL19, DDX17, EIF5A, RPL27, SLC7A5,
NUCLEOLIN, PLOD1, DNMT1, TPT1, RAN, RACK1, FKBP8, ASAP1, RBMX, ITGB1, HNRNPH1, GNAI2, RPS25, CCT3, KTN1, ARHGDIA, MCM7, GAPDH, GDI2, RPL37A, ERBIN, CCT4, KHDRBS1, CSNK2A2, TFRC,
RPL29, KRT18, NME2, RPS9, RPS19, MYH9, DDX11, RPL4, CAV1, TMPO, CNOT1, STMN1, BAG6, HNRNPA1L2, SMARCA4, EPB41L2, YWHAQ, EEF1A1, SREBF1, LOXL2, ARCN1, RPL26L1, SYNCRIP, NDUFB9, YWHAE,
XPO1, EIF3CL, TMSB10, CITED2, RPS6, ST13P5, NUMA1, LRRC59, RPS7, NUCKS1, RBM25, PAICS, MAPK1IP1L, U2AF2, NOTCH2, CFL1, PDIA6, SUMO2, DCBLD2, NPEPPS, ACTG1, RPS27A, GPI, RPL17, RPSA2,
HSP90AA1, DDX3X, HNRNPL, WNK1, PTMS, APP, GOT2, HNRNPU, SLC25A3, SMS, EIF3A, MATR3, CD44, TPM4, PARP1, PLOD2, SMAD3, ST13, PRKDC, DST, HDLBP, RPL22, PDIA3, P4HB, PLXNB2,
TUBB, RPS11, RPL23A, TMEM123, PLEC, PABPC3, FTL, TPM3, UBA52, PGAM1, MCM5, RPL28, MYL6, EIF3D, NME1-NME2, TENM2, FN1, RPS24, ACTB, HUWE1, SPARC, HSPB1, RPLP0P6, FGFR1, SETSIP,
EIF3L, CLTC, HMGA1, MYO1C, HNRNPA1L3, TMED10, VDAC1, RPL5, CALR, TACC1, PGK1, RBBP7, RPS12, GNB1, AHNAK, RPL35A, RPL23, GPRC5A, EEF1D, HSPD1, MSN, CAPNS1, LUC7L3, TLN1, SRSF5,
HNRNPF, MTHFD1, TPM1, CRTAP, SQSTM1, MAT2A, PPME1, WDR1, KPNA2, SQLE, CDC37, NONO, COL6A2, MAGED1, MIF, CCT7, TUBB4B, IPO5, EIF3C, EEF1G, MKI67, LIMA1, RPS5, PEG10, ATAD2,
FLII, SMC4, AP2B1, DYNC1H1, PRKAR1A, ST13P4, RRBP1, RPL18, CSDE1, HIF1A, PSMD2, FOXM1, SSRP1, UBC, TUFM, COL4A2, BRD2, ADRM1, SUPT16H, CAP1, SRSF1, WDR6, IQGAP1, HSP90B1, RPL8,
NUMB, ANXA2P2, RPL38, HMGN2, HNRNPCL1, RPS2, IMPDH2, RPLP0, NFE2L1, HSPA1B, MME, ACADVL, SF3B3, CKAP5, HNRNPA1, TKT, RPS14, RPLP1, TK1, HNRNPCL2, MICAL3, SFPQ, SERBP1, RRM2, LASP1,
YBX3, UBB, KHSRP, HMGB2, SNRNP70, RPL9, CDKN2A, MYH10, RPSA, EIF2S3B, PSIP1, EZR, ANXA5, PTPRF, CCT8, SRRM2, GNAS, RPS27, HSP90AB3P, ADGRG6, HNRNPA3, EWSR1, FLNC, GRN, BCL9L,
CBX1, RANBP1, IPO7, PKM, AXL, EIF3E, TUBB6, LMNB2, PGAM4, HDGF, XRCC5, PIEZO1, PFKP, RPS18, RPL11, DDX12P, PRPF8, NLGN2, HP1BP3, YWHAB, EEF2, PPIA, HNRNPDL, LLGL1, ACTN4,
WASF2, FUS, HYOU1, FLNB, RPS3A, MAP4, RPS23, RTN4, COLGALT1, FERMT2, TUBA1C, RPL18A, EIF2S3, VCP, RPS13, COL6A1, DDX11L8, PTBP1, YBX1, ERO1A, EIF3G, RPS3, LSS, RPLP2, HMGN1,
PPM1G, TPT1P8, CLIC4, DHFR, BTF3, QSOX1, EIF4G2, SOD1, CCT5, ITGA3, KRT8, ALDOA, COTL1, RPS15A

Study: GSE85995
